Organism: Mus musculus
Source: MSigDB 2026.2.Mm, Mammalian Phenotype Ontology

Members (70):
Abca1 Actn4 Adm Arhgdia B4galt1 Bcl2 C3 Ccni Ccr1 Cd151 Cd1d1 Cd2ap Col4a3 Col4a4 Col4a5 Crim1 Dkc1 Ermp1 Fras1 Gas6 Gata5 Glis2 Gne Golm1 Gprc5a
Grm1 Gt(ROSA)26Sor Hgsnat Hmox1 Hprt1 Ins2 Itga1 Lbr Lcat Lep Lepr Lyn Mafb Magi2 Mpv17 Mtss1 Myh9 Myo1e Myo9a Nfe2l2 Nos3 Nphp1 Nphs2 Pdgfb Pdgfrb
Pdss2 Pik3c2a Prkdc Ptgs2 Ren1 Ret Rhpn1 Rrm2b Rtn3 Sctr Tal1 Tk1 Tnfaip2 Tnfrsf13b Tns1 Trpv1 Umod Vegfa Wipf1 Wt1

Gene list: MP_GLOMERULOSCLEROSIS
hyaline deposits or scarring within the renal glomeruli, often occurring with renal arteriosclerosis or diabetes
Exact source: MP:0005264
